Transcription factor: ZNF768 (zinc finger protein 768)
Species: Homo sapiens
Database: ChEA3, Enrichr query co-occurrence library
Content: the 300 genes that most often appear with the factor in gene lists submitted for enrichment analysis

Co-occurring genes (295):
SRCAP TBC1D10B NCOA3 EGR1 DDR2 ZNF48 HOOK2 POLR1G H2AX DCTPP1 FOS BHLHE40 DNPEP FBRS PKN1 PRXL2A LMNA BCL9L GDF15 JUN EPRS1 CD2BP2 MACROD1 PPP1R15A ZNF688
ATXN2L PRR14 MKNK2 FANCA CEBPB JUNB PDLIM7 KEAP1 AGPAT2 PPDPF PFKFB3 GC ZNF689 DDIT4 DBN1 SEPHS2 CCDC86 ZNF747 HHAT FOSL2 PRPF19 TRIM28 RAVER1 PHGDH ZNF771
MRPL4 CDKN1A ITGAL CAVIN1 VCL DNMT1 CSTB PXDN ZFP36L1 HSPB1 ZNF764 RPS19BP1 PRRC2A MRPS12 VEGFB SLC1A5 PLEC KRI1 GPX1 MRPS7 PRKCSH TRAF3 ALDOA GPX4 DDOST
CIC EIF3G NFKBIL1 ESRRA TMEM109 TMEM132A VSIG2 RABEP2 ICAM1 PPP1R14B HOOK1 SIPA1 SLC2A4RG S100A10 IRF2BP1 GNPDA1 NFIL3 CCDC85B RPS6KA4 MIDN ARHGEF2 FTH1 ERRFI1 CTSD SLC44A2
PPIF HELZ2 NUPR1 B3GNT2 JUP BRAT1 TMED9 NOTCH1 MAZ PRKD2 PLK1 FADS1 JDP2 TRIM8 LITAF NEURL1 RAB3IL1 TTYH3 LFNG PDPK1 DIPK1B JUND MRPL41 S100A11 ATF4
GRK6 SERBP1 CKB RSL1D1 NAGLU LRIG1 PPP1R12C STK11 AHNAK CTDSP2 STAT5B CFL1 IRF2BPL SOX4 F11R RPAP1 RPL18 TUFM ZNF205 LRP3 FURIN CPEB4 FASN RAB24 LAMB1
ZNF629 EFNA2 KIF21B IER2 ATP5F1D BAD CHD6 FDPS SMAD3 SMAD7 GOLT1A TMEM259 STIP1 OSER1 RPL3 PRKCD GNB2 PFKL IRF1 GADD45B CTDSP1 COX4I1 EEF2 TUBG1 TRIB1
TRPT1 CIRBP STAT1 SEPTIN1 AURKB CBX7 FUBP1 AGRN FSCN1 GRWD1 PRR7 MARCKSL1 GNA12 ATG4D KCNH4 LZTS2 AURKAIP1 LIME1 ZBTB40 IRF2BP2 PDE4A WSB1 CAMTA1 BAG3 NR2F6
CDC37 CTSZ TSC22D4 SMIM29 EHMT2 IER3 PLCB3 KDM4B SF3B1 H1-10 ICAM5 FKBP2 SBNO2 UCKL1 EGR2 MED16 MYC SDF2L1 SBK1 PIEZO1 NUDT22 TNFRSF14 FZR1 SQSTM1 ACTN1
INAVA MLF2 WDR18 DDX41 PFDN2 PPAN BSG ABCB1 ZSWIM8 HDAC7 BCAT2 MAP4K4 EIF6 GTF3C2 DAG1 IMPDH2 TSPAN14 PSMB9 EEF1A2 NFKB1 PIGQ CEBPG TYK2 ZMIZ1 PLAU
SYNGR1 BRWD1 DNAJC4 PRDX5 FADS2 ARFRP1 ZNF512B SPHK2 ITM2C PLPPR3 AP1M2 IFIH1 STRN4 LAMC1 CAMK2G GPR137 ZNF785 NCOR2 CXCL2 FUS SEC14L3 STAT3 FOXO1 SLC7A5 HYOU1
TCF7L1 RETREG3 CELSR1 RAB40C DAPK3 HEXIM1 AHRR KIF11 TUFT1 HSPE1 RTEL1 ID3 HOMER3 PHLDB1 PLXNB1 SPRED2 TMEM250 HSPD1 TMEM9 MELTF
